Organism: Homo sapiens
Source: ChEA3 tissue library, cervix
Content: genes co-expressed with the factor in samples of this tissue

Co-expressed genes (300):
ZBTB33, ZC3H11A, ZFP62, FUBP1, RLIM, TCERG1, ZBTB26, KLHL31, RNF169, PTAR1, RBM26, ZRANB2, MTX3, NR2C1, LUC7L3, RANBP6, FBXO9, RANBP3L, PAXBP1, KITLG, DENND11, CPSF6, EFCAB7, ZDHHC23, YOD1,
MTERF2, PRPF39, RBM12B, PRKAA2, SRSF11, CHML, KHDC4, TLCD4-RWDD3, PLEKHA8, FBXO22, HNRNPA1P16, ZKSCAN8, PANK3, PKN2, SRSF1, PNN, TRIM33, PFKFB2, TRMT13, SLF1, DNM1L, LRRC58, MYSM1, ZNF207, ZZZ3,
ZNF248, MAT2A, ATP5F1AP10, ARGLU1, RP11-192M23.1, CCAR1, PRKD3, XPO4, SLC16A6P1, RP11-562I5.1, CENPF, ZNF749, ADAT2, ELK4, XRCC2, ZNF594, ZNF678, CCNYL2, FAM185BP, RAVER2, WDR43, FAM199X, CAPRIN2, PNISR, PHIP,
ETAA1, CDCA7, SKIC3, CEP152, TARBP1, TASOR, NKTR, ZGRF1, U2SURP, ZNF12, CRYGS, LRRC46, RP11-562I5.2, GNL3, ZBTB5, LRP6, NUFIP2, NEU3, PRKAB2, LPGAT1, ZXDA, RP11-573D15.1, DCAF4L2, FRG1GP, CRKL,
PTCD3, FHIP2A, NTAN1P2, CH17-258A22.4, ARHGAP21, AC002310.10, HNRNPDL, RNPC3, TEX15, CCDC54, POTEF, RP11-536L3.4, SCML2, OTUD3, PHOSPHO2, ZBTB34, THOC1, HAUS6, HNRNPU, PTPDC1, RHOT1, PPP4R3B, ZBED5, PHF3, FNBP4,
SRGAP2C, RP11-474D14.2, MTF2, DNA2, ABCD3, BRWD1, PDZD8, DDX17, GGTA2P, PDE4D, ROCK2, UBA5, CEP290, RP11-577H5.1, ATL2, ASB14, RHEBP2, SLC25A36, AC013267.1, CDC7, YTHDC2, PDIK1L, TASOR2, EPM2AIP1, PTP4A2P1,
FAM185A, DMXL1, EEF1AKMT2, SLC5A3, ZXDB, MKLN1, CTC-360J11.4, TEX56P, MBLAC2, TMX2P1, RHEBP1, RP11-480G7.2, PRPF40A, PRP4K, SAGE1, PTPN4, DIO2, REV1, VWDE, FAM76B, KLHL11, RCOR3, LGR4, JRKL, DHX15,
NAE1, VCPIP1, CEP120, RABEP1, ALG10B, EZH2, RP3-405J10.5, CEP57, BBX, IGHVIII-44, SENP6, SETD6, NDUFAF6, ZSCAN9, RBMXL1, ZNF700, RP5-862P8.2, NBPF8, AC024937.6, ZNF572, CDYL2, POLG2, ABCB10, ZNF326, ZNF449,
CRYZP1, ZNF680, SUV39H2, ANKRD20A8P, TIA1, SMAD5, CMTM4, RMP64, SASS6, ACAD11, WDR35, RP11-175P13.3, VPS54, USP45, HMGN1, OTUD6B, RP11-266L9.3, WWC2, XPO1, RP11-467H10.1, SNX13, GCFC2, HNRNPH1, UCHL5, AK3P3,
ACKR4, ZNF451, FBXO43, RP11-568G11.4, THOC2, CTAGE7P, SCO1, CPB2, ANAPC4, SH3GL2, CAPN7, PURA, WDR11, ZFC3H1, ZMYM2, FRA10AC1, RPL6P9, RP11-241F15.1, MTERF3, NSMCE4A, EDDM3B, SNRNP48, TRAF5, RP11-777F6.3, RP11-631M21.7,
MRE11, DGKE, PDE8A, KIF21A, LSM11, PLEKHA8P1, UHMK1, SLC19A2, ZNF621, USP47, MFSD8, CTAGE4, HLTF, OGA, TAS2R6P, TTC14, CACUL1, PRTG, ZNF148, TLCD4, METTL4, RIMBP3C, MTR, ITGB3BP, RBL2,
ZNF300, ZNF623, MATCAP2, CAND1, SLC25A27, PMS2P3, DYRK2, MAGOH2P, ANAPC5, CIAO1, RP5-882O7.4, TPP2, KLHL15, HECTD2, PAIP1P1, TIGD2, CEP295, NHLRC2, FAM20B, POLR1B, ZNF121, ACSBG2, LTN1, CTA-246H3.11, CTAGE15

Transcription factor: RBAK (RB associated KRAB zinc finger)
